autosomal dominant dyskeratosis congenita 3
Xenopus tropicalis, Alliance of Genome Resources disease annotations

A dyskeratosis congenita that has material basis in an autosomal dominant mutation of the TINF2 gene on chromosome 14q12.

Identifier: DOID:0070018
Synonyms: DKCA3
Parent terms: is a Autosomal Dominant Dyskeratosis Congenita
Evidence codes: IEA electronic annotation

Associated genes (1):
- tinf2 (TERF1 (TRF1)-interacting nuclear factor 2): implicated via orthology, IEA based on TINF2 (Hsa)
